# RBPJ (recombination signal binding protein for immunoglobulin kappa J region)

Organism: Homo sapiens
Source: ChEA3 tissue library, liver
Content: genes co-expressed with the factor in samples of this tissue

Co-expressed genes (300):
GPX8, TCEAL9, ARMCX2, MANBA, GJA1, FKBP10, MORF4L1, CKAP4, USP46, EXOC1, PRRC1, MFGE8, SEC31A, TMEM87B, MPZL1, FAM114A1, MAGED1, SPART, RAB3GAP1, COL4A5, EDA2R, GALNT7, SLC25A36, LAYN, SLC9A6,
PRSS12, DPY19L3, IGDCC4, COPB1, KDM5B, MORF4L2, DYNC1LI2, TTC3, FAF2, FKBP14, ZNF827, P4HA2, EFEMP2, ARMCX3, ARCN1, CAPN2, ANXA5, P3H3, UBE2Q2, ELOVL4, ADAM17, STK39, LHFPL2, FZD7, ARMCX1,
PAPSS1, HYCC1, COG6, ZDHHC7, LPAR1, POLI, TNFRSF10B, POLR2B, GOLT1B, ZFP28, IL1RAPL1, ZNF532, PGM3, GTF2IP4, MOSPD1, PPP4R1, MAGED4B, H2BW2, UACA, FAP, SEMA6D, ZNF614, AKAP10, PAPPA, ATP2B1,
KLHL7, COL5A2, CALU, FLRT2, GALNT5, VPS35, FANK1, PPP2R3A, TMEM263, MXRA7, DDR2, ADAM10, SLC39A10, IGF2BP2, FZD6, GNS, P3H1, SUCO, MEX3C, GLS, GLG1, SEPTIN11, ADAM9, ADNP, MAGED2,
COL4A6, TRPC1, RAB34, KLC1, UBE2Z, PFN2, CLDN18, LAMC1, ANKRD13A, SCRN1, USP53, CLIP3, IGFBP6, G3BP2, FAR1, YIPF5, GNB3, MB21D2, TDG, NT5C2, LTBP1, FMN2, STT3A, GLT8D2, HSPA5,
DBN1, ADPGK, RCBTB1, FSTL1, TRAM2, SMARCA1, MMP14, CCNG2, FLRT3, MAP3K7, HOOK3, SEC61A1, ARID5B, OTUD3, COPB2, ENTPD4, SOCS5, PPP3CA, HDAC2, ADAMTS14, SPARC, ZC3H7A, NSMAF, NCBP2, HSP90B1,
ZNF547, SEMA3C, ALOX15B, NRDC, TMEM39A, CDKN1A, ZMAT3, EPHA4, TENM4, PYGO1, FRMD6, C8orf48, SGIP1, COL12A1, F2R, MYO9A, LRRC17, RYK, ATP8B2, DHX32, PRPF39, PXDN, DDOST, SHC3, TMEM237,
LIMA1, TPBG, POFUT2, TSHZ3, ROR2, BNC2, RRAGC, RAB23, NACAD, APAF1, TSPYL5, EHD2, MARCKS, GULP1, ZNF160, DDX52, PDLIM4, GABRB1, TIMP2, JCAD, MARVELD1, SERPINH1, POPDC1, EIF4G3, DNAAF9,
NUDT11, TUSC3, MMGT1, KIFBP, OCRL, ZNF558, MTMR9, TP53BP1, DESI2, PRSS35, PGF, NPEPPS, PIANP, MAP1A, SLC9A7, GXYLT2, DYNC1I2, NALF1, ARF4, PLXNA3, OLFML3, MAP4K5, FN1, RCN2, CCDC136,
YTHDC1, EXT2, DCBLD1, IKBIP, ANKIB1, ZNF677, ZC2HC1A, PDIA3, PARVA, PPM1AP1, CCDC6, MAP1B, EXOC6B, ASPH, HNRNPA1P27, TCEAL8, TUBA1A, SLC1A3, DKK3, P3H2, OTX2, SEPTIN2, PCDH18, ATMIN, HSPA13,
MICAL2, SEC24D, CACNA2D1, LRRC41, DEGS1, COL6A1, TMEM35A, UCHL1, CTD-2331H12.5, DRAM1, RGS17, BFAR, PAMR1, NCKAP1, NAV1, PLAG1, NID2, CLIC4, PDE5A, CAMSAP2, ZNF518B, EIF4G2, HDLBP, SGTB, TWSG1,
ARHGEF10, ALPK2, LRCH2, ANAPC4, SMAD3, AC226119.4, FOXD1, ATP2A2, SNTB2, BTG3, TRNP1, ALDH1L2, MINAR1, PCDHGA12, APH1B, ZNF223, ZSCAN23, KHDC3L, ZNF211, NIPAL3, PDIA6, TMEM200A, LSAMP, WLS, SAMTOR
